Organism: Mus musculus
Source: DIANA-TarBase v9

Targets supported by HITS-CLIP (1):
- Fbxw2 (F-box and WD-40 domain protein 2)

microRNA: mmu-miR-743a-3p
